# acetylcholine binding (GO:0042166)

Organism: Homo sapiens
Source: miEAA, GO Annotations indirect mature

microRNAs (125):
- hsa-miR-1182
- hsa-miR-1228-3p
- hsa-miR-124-5p
- hsa-miR-1277-5p
- hsa-miR-129-5p
- hsa-miR-1291
- hsa-miR-1303
- hsa-miR-1304-3p
- hsa-miR-137-3p
- hsa-miR-141-5p
- hsa-miR-148a-3p
- hsa-miR-148a-5p
- hsa-miR-148b-3p
- hsa-miR-152-3p
- hsa-miR-181a-5p
- hsa-miR-1825
- hsa-miR-190a-3p
- hsa-miR-199a-5p
- hsa-miR-199b-5p
- hsa-miR-2115-5p
- hsa-miR-212-3p
- hsa-miR-216b-3p
- hsa-miR-219a-5p
- hsa-miR-2467-3p
- hsa-miR-296-3p
- hsa-miR-30c-1-3p
- hsa-miR-30c-2-3p
- hsa-miR-3149
- hsa-miR-3171
- hsa-miR-3192-5p
- hsa-miR-329-3p
- hsa-miR-335-5p
- hsa-miR-339-5p
- hsa-miR-362-3p
- hsa-miR-3663-5p
- hsa-miR-3668
- hsa-miR-371a-5p
- hsa-miR-371b-5p
- hsa-miR-372-5p
- hsa-miR-373-5p
- hsa-miR-3925-3p
- hsa-miR-3941
- hsa-miR-3973
- hsa-miR-4292
- hsa-miR-4311
- hsa-miR-4423-5p
- hsa-miR-4428
- hsa-miR-4445-5p
- hsa-miR-4446-5p
- hsa-miR-4486
- hsa-miR-4510
- hsa-miR-4521
- hsa-miR-4522
- hsa-miR-4524a-3p
- hsa-miR-4524b-3p
- hsa-miR-4643
- hsa-miR-4649-5p
- hsa-miR-4659a-5p
- hsa-miR-4659b-5p
- hsa-miR-466
- hsa-miR-4672
- hsa-miR-4691-5p
- hsa-miR-4701-5p
- hsa-miR-4728-3p
- hsa-miR-4735-5p
- hsa-miR-4755-5p
- hsa-miR-4775
- hsa-miR-4776-3p
- hsa-miR-4781-3p
- hsa-miR-4782-3p
- hsa-miR-4789-3p
- hsa-miR-4789-5p
- hsa-miR-4794
- hsa-miR-5006-3p
- hsa-miR-5011-5p
- hsa-miR-508-3p
- hsa-miR-508-5p
- hsa-miR-514b-5p
- hsa-miR-5186
- hsa-miR-5197-3p
- hsa-miR-520g-3p
- hsa-miR-520h
- hsa-miR-5590-5p
- hsa-miR-590-3p
- hsa-miR-603
- hsa-miR-6079
- hsa-miR-6127
- hsa-miR-6129
- hsa-miR-6130
- hsa-miR-6131
- hsa-miR-6133
- hsa-miR-616-5p
- hsa-miR-6501-5p
- hsa-miR-6512-3p
- hsa-miR-661
- hsa-miR-664a-5p
- hsa-miR-670-5p
- hsa-miR-6720-5p
- hsa-miR-6729-5p
- hsa-miR-6731-5p
- hsa-miR-6749-3p
- hsa-miR-6758-5p
- hsa-miR-6760-5p
- hsa-miR-6765-3p
- hsa-miR-6766-3p
- hsa-miR-6775-3p
- hsa-miR-6788-5p
- hsa-miR-6791-5p
- hsa-miR-6792-3p
- hsa-miR-6843-3p
- hsa-miR-6848-3p
- hsa-miR-6849-3p
- hsa-miR-6856-5p
- hsa-miR-6873-5p
- hsa-miR-6878-5p
- hsa-miR-6888-5p
- hsa-miR-744-3p
- hsa-miR-759
- hsa-miR-766-3p
- hsa-miR-7703
- hsa-miR-8075
- hsa-miR-8085
- hsa-miR-8485
- hsa-miR-939-3p
- hsa-miR-98-5p
